# ZNF287 (zinc finger protein 287)

Organism: Homo sapiens
Source: ChEA3 tissue library, prostate
Content: genes co-expressed with the factor in samples of this tissue

Co-expressed genes (300):
EID1, DLD, ETFA, MTCH2, GPAM, CSAG1, MAGEA3, MAGEA6, TRUB1, PCCB, RGS9BP, THNSL1, RCN2, MICU2, HTR2C, ACAT1, ECHS1, MAGEA12, LYPD8, YWHAE, MAGEA2, ATG4A, PIH1D2, PRRG1, PRDX3,
GHITM, NDUFAF1, AIFM1, RP5-1028K7.3, MTFR1, VAMP7, MBLAC2, ZNF232, MAGEA2B, NECAP1, PHYH, GTF2A1, PSMD10, GTF2H2B, RNF6, ETFRF1, C1QBP, CCDC87, SRR, TAF9, PEX12, JPT1, UQCRC2, RPL22L1, ATP5F1C,
CYP2C19, SHBG, VBP1, BBS10, COPS3, ATP5F1B, FECH, KBTBD7, GTF2E1, NDUFAB1, ZBTB33, PDHX, PIERCE2, MAGEE1, DCUN1D5, MRPL16, PFKM, ELL3, C11orf71, ETV2, CAAP1, CBX8, ALOX15, CAPRIN1, PIGW,
SLC25A11, UQCRFS1, C9orf43, STXBP5L, RP11-266L9.4, COX5A, LNX2, GFM2, TXNL4A, MAGEF1, PRKACB, FANCF, MME, KBTBD3, GSC, STRAP, MRPS27, MRPL51, CYP2C18, PRPS1, PRDX2, PRKAG1, CDK5R1, FRAT2, MPP2,
CCT2, AP1M2, PSMA4, CSAG4, TOMM22, SCOC, MRPS35, PNPO, TMX2, SEPTIN3, NDUFB4, KDM1B, MCTS1, DLAT, MRPL45, FBXO28, MTPN, FRG1JP, TIMMDC1, MICU1, THAP8, NLRP2, YIF1B, UBE2V2, THAP10,
DPCD, AP1S1, YARS2, ARL3, PIERCE1, KDM6A, FRG1GP, RPA1, CSAG3, MRPL40, HOXC13, KIFBP, ATPAF2, MDH2, SDHAF3, PNMA6A, CCDC47, IL17D, CKMT1B, CDK5, TRMT10C, AIMP2, IFT56, OGDH, AAGAB,
TSNAX, NEIL2, EIF4A1, SMG8, SMIM30, AGK, GRSF1, TPI1P2, MORF4L2, PODXL2, UBE3C, TIGD2, BEX3, GTF2E2, NIPSNAP1, OR8G3, SKIC8, RP11-341B24.3, CNOT7, ALDH18A1, NSMCE3, PDHB, SLC25A15, C19orf73, EID2,
ALKBH5, PUS3, TP53TG3, TBCA, MIS12, TCP1, FH, RUVBL1, SMKR1, HPR, SPIN2B, RANBP6, C5orf15, GPRASP2, CCNG1, RMI1, HSDL2, TCAIM, TSFM, KBTBD4, RHOT1, MRPL57, RPL7A, GDI2, YWHAG,
PRDM12, SHMT1, GID8, POLR2B, KRT10-AS1, MMP15, GCAT, CYREN, COPS2, RPL27, IGHV1OR15-6, PTER, ARPIN-AP3S2, BBS7, ZNF770, POLRMTP1, PTPMT1, RP11-296A16.1, TRIM23, ACO2, CLDND2, CCDC126, C6orf120, WDR88, ABHD10,
SWI5, RAB3A, NSF, GTF2H2, TLE6, RPL23, AIF1L, PDK3, LYSET, GTF2A2, PPP6C, SSX2IP, SLC27A2, PGM2, LAMP2, FAM218A, CBX3, C1GALT1C1, EMC6, FAM199X, TP53TG3B, NACA, MRPL37, POLR3B, COQ5,
NKIRAS2, FAF2, VPS25, PRELID3B, RPL26L1, SUCLA2, CHPT1, SFXN1, TSG101, ASNSP1, DIRAS1, RP11-178C3.1, AFG3L2, ZNF658B, NUDT12, C1DP1, GSR, GSS, SGPP1, SEC23B, CKMT1A, EXOC3L1, HNRNPF, LYSMD2, ISCA1P1,
LARS2, MRPS33, STK32C, NAA20, SNRPN, MARS2, LAGE3, UBB, PMS2, ABCD1, PPAT, TAFA4, MOSPD1, PEX19, TWF1, MRPL49, MRPL50, YTHDF2, ATP5MK, PDCD5, VDAC1, TMEM14A, POGLUT2, OSBP, PDZD11
